CDX2 (caudal type homeobox 2)
Homo sapiens, ChEA3 tissue library, breast

Content: genes co-expressed with the factor in samples of this tissue

Co-expressed genes (300):
OR2AS2P, AF146191.8, RP11-313I2.8, RP11-187E13.3, TUBB7P, HSPE1P1, IRGC, RP11-529A4.5, OR3B1P, RP11-232A1.2, KRTAP20-3, RP11-93K22.7, NWD2, RPL29P29, EIF4EBP2P3, OR51G2, RP11-568G20.2, SPANXN1, RP11-160C18.5, RP11-414C16.1, DNM1P17, OR6C73P, WI2-88277B6.1, ZNF619P1, ENSAP1,
RP11-59D5__B.3, DPPA5P1, RP11-497J7.4, AC008265.2, RP11-788M5.3, RP11-419N10.6, RP11-320J16.1, RP11-339D20.1, TP53TG3E, OR5BQ1P, OR8B8, SSMEM1, ATP1B1P1, RP11-560G2.2, RP11-1396O13.22, RP11-266L9.4, OR8G2P, OC90, OR51A7, RP11-676F20.2, PLA2G2F, RP13-150K15.1, RPS28P1, OR2D3, TBC1D3F,
BOLA3P2, IGLVI-63, SIGLEC28P, AKR1B1P2, POTEB2, RP5-1163L11.2, RPL30P10, EPHA10, OR2AS1P, DNAAF3, RP11-592N21.1, EI24P4, KB-226F1.5, RP11-453D16.2, RPL17P12, SNX9, YTHDC1, RP5-1049N15.2, OR5J2, GUCA1C, OR5B10P, TUBB8B, HOXD10, GRIN2B, MRM3P1,
MGAT2P1, RP11-766H1.1, TP53TG3C, GTF2F2P1, AC009518.3, HNRNPA1P23, REXO1L6P, EIF4BP5, TRMT112P4, TRGVA, CTAGE10P, RP11-25I15.1, BORCS7-ASMT, KCTD9P4, RP11-167P22.4, TP53TG3, CTD-2033A16.2, NMB, RP11-747H12.7, RP11-429P7.1, RP11-147B8.4, RP11-101K23.1, RP11-160H12.3, RP11-177N22.2, RP11-382A18.3,
CCNQP1, ELL2P4, OR13D1, AHCYP7, AC016831.6, REXO1L10P, RPS6P2, HSP90B3P, RP11-113C12.8, RP11-143H17.1, PSMC1P2, CTAGE14P, NFATC2, RP11-494K3.2, MTATP6P7, RP11-384C12.1, RP11-1281K21.2, AC136352.1, HNRNPCL4, SPANXN5, RP11-606M12.1, TPRX1P1, NR1H5P, RP6-191P20.3, SMAD9,
SMAP2, PATE1, SAGE1, MED15P1, RPS27P25, XKRX, TRBV24-1, OR51J1, AWAT1, CNN2P10, CPLX4, RP11-296O14.1, SNX18P10, KB-1562D12.2, C18orf63, RNF185, CYP2C44, PRR30, CYP3A7, OR2K2, KRTAP20-1, GPR78, RP11-407P15.1, VN1R3, KIR2DS2,
ALG1L7P, POTEB3, RP11-432M8.10, RP11-578F21.3, RBM22P3, RPL12P5, RP11-268P4.2, PHB1P16, RP11-50O21.1, CYCSP53, RP11-468N14.4, AP002414.1, RP11-93K22.1, CICP17, RASSF4, POTEB, RP11-51L5.3, C19orf47, OLFM5P, GLP1R, MTNR1B, COX6B1P1, NXPE4, TRBV11-1, CPEB3,
MRPL57P6, TOMM20P2, RP11-93H12.3, OR10T2, HMGB3P13, MYMK, VIPR2, RP4-724P12.2, STOX2, TRIP10, RP11-380D15.2, RP11-436P7.2, RARRES2P9, UQCRFS1P2, NCAPGP2, TPM3P4, PMM2P1, SEPTIN7P8, PHB1P12, TP53TG3F, APOOP5, AC005779.2, UBIAD1, LYG2, MAP2K1P1,
RP11-325K19.2, CTB-75G16.1, INMT, SNX18P7, CTB-49A3.1, RPL10P14, CTD-2643K12.1, GABRQ, TUBB8, RP11-420H19.3, AP000351.4, BZW1P1, LA16C-60G3.8, TFF2, RPS24P14, RP11-386I14.3, ITGA2B, BSX, SPATA31E3P, TENT5D, ADAM30, LDHBP2, AHCYP5, NFKBIB, RP11-307F22.2,
MCHR2, CHCHD3P1, AC079780.3, UBQLNL, AP002884.2, CYP2A7P1, CTAGE1, MYL12BP1, RNF215, RPS3AP15, PCNPP3, DUXB, REXO1L2P, IGLCOR22-1, ZNF350, GOLGA8IP, RP11-29H23.5, RP11-744D14.1, YIPF3, ACTR3BP3, PRSS38, ARL2BPP3, VN2R17P, RP11-216M21.4, CTAGE3P,
RP11-228M15.1, TEX264, AK9, OR5M7P, TRAPPC13P1, RP11-546B8.6, ERGIC2, AGT, CTD-2651B20.4, MTND4LP3, KB-1269D1.8, RP11-734J24.1, PCDHGC5, ARAP2, DPH3P2, ANKRD34C, MATCAP2, THAP12P8, RP11-546B8.1, OR1AB1P, CICP22, RHBDL2, GABRA6, RP5-859M6.1, TTC21A,
HNRNPRP1, MTCYBP4, ATP7B, RP11-229M1.2, KRTAP19-3, AC104306.1, CTC-527H23.1, MTND1P16, RP11-277P12.6, PTGER1, ASIC4, MCTS2, Z95704.3, TENT4B, COX16, ZNF962P, RP11-84H6.1, NOS2, FAM9B, ASB12, RP11-174O3.3, C22orf39, OR4K15, RP11-27G13.4, RPL29P23
